Organism: Homo sapiens
Source: Enrichr library ARCHS4 TFs Coexp
Set type: genes whose expression correlates most with the named gene across public RNA-seq samples
Resource: http://amp.pharm.mssm.edu/archs4

Genes (299):
ABI2, AC138744.2, ACTG1, ACVR2B, ADD2, ADGRB3, ADGRL2, AFDN, AGAP1, AKIRIN1, AKT3, AMBN, AMTN, ANKRD50, ARHGAP21, ARK2C, ATAT1, ATPAF1, ATPSCKMT, ATXN10, AUTS2, BCL9, BCOR, BICD1, BPTF,
BRCA2, BTBD10, CACNA2D1, CAMSAP1, CAPRIN1, CASP8AP2, CBX5, CCDC88A, CCNJ, CDC25A, CDC6, CDH2, CDK5R1, CDON, CELF1, CELSR3, CENPV, CEP170, CHAMP1, CHD4, CHD7, CHD8, CIBAR1, CKAP5, CLVS2,
CPSF6, CRMP1, CSNK2A1, CSRP2, DCC, DNER, DOK5, DOP1A, DPPA2P1, DPYSL2, DPYSL3, DPYSL4, DPYSL5, DROSHA, EHBP1, EIF4G2, EIF5, ELAVL4, ELOVL2, EPB41L5, ERCC6L2, FAM168B, FAM169A, FARP1, FAT3,
FAT4, FBXO5, FNBP1L, FOXG1, FSTL5, FUBP1, FUT9, FZD3, GAREM2, GLI3, GPR173, GREB1L, GSTA4, GTF3C4, HACD3, HASPIN, HDAC2, HIC2, HMGCR, HNRNPA1, HNRNPDL, HNRNPU, HSDL1, HSPE1P11, HUWE1,
IGF2BP1, IGFBPL1, INA, INSM1, IPO9, ITSN1, JAKMIP2, JPT1, KATNAL1, KDM1A, KDM5B, KHDRBS3, KIAA1549, KIDINS220, KIF11, KIF1B, KIF21A, KIF5C, KLC1, KLHL15, KLHL23, KLHL31, KRT18P24, LHX5, LIX1,
LRP6, LRRN1, MAGED4, MAGED4B, MAGEF1, MAGI1, MAP1B, MAP2, MARCKSL1, MCM8, MED17, MEX3A, MIB1, MID1, MIX23P5, MLLT11, MPDZ, MPPED2, MSANTD3-TMEFF1, MSH6, MYEF2, MYH10, NASP, NAV1, NBPF1,
NCAM1, NCAN, NEO1, NFYB, NIFKP8, NINL, NKAIN1, NLGN4X, NONO, NOVA1, NPY5R, NREP, NSD2, NUP153, OTUD3, PATZ1, PBRM1, PBX1, PCDHB2, PDPR, PFN2, PHF21B, PHIP, PIK3R3, PIP4K2B,
PIP5K1A, PJA1, PKIA, PLAGL2, PLCH1, PLEKHA8, POU3F3, PPRC1, PROSER1, PRR14L, PSIP1, PTPRD, PTPRG, PUM1, RBFOX2, RBM12B, RBM27, RBSN, RCN2, RCOR2, RFX3, RGMB, RIF1, RNF180, RO60,
ROBO1, RP1-290F12.3, RP11-364B14.3, RP11-382A20.3, RP4-814D15.1, RPL30P14, RPRD1A, S100PBP, SACS, SALL1, SALL2, SEPTIN11, SEPTIN3, SETBP1, SMARCA4, SMARCA5, SMARCAD1, SMARCC1, SMC3, SOX12, SOX2, SRGAP3, ST6GALNAC3, ST8SIA2, STMN1,
STMN4, STOX2, SUPT16H, SYT11, TAOK1, TBC1D25, TCAF1, TENM4, TET3, TGFBR1, TICRR, TIMELESS, TLE1, TMEFF1, TMEM200C, TMEM35A, TMPO, TMSB15A, TMTC4, TNPO1, TNRC6A, TPPP2, TRIM2, TRIM24, TTF2,
TUB, TUBA1A, TUBB, TUBB2A, TUBB2B, TUBB3, TUT4, TXNDC16, UBAP1L, UBE3A, UBFD1, UBXN7, UCHL1, URB2, USP10, USP11, USP22, VANGL2, VAT1L, WASF1, WDR25, WSB1, WSCD1, YLPM1, YWHAE,
ZBTB10, ZBTB21, ZBTB39, ZC4H2, ZCCHC14, ZFP1, ZFTA, ZFYVE9, ZMYM4, ZNF146, ZNF197, ZNF418, ZNF462, ZNF532, ZNF606, ZNF608, ZNF629, ZNF658B, ZNF678, ZNF704, ZNF711, ZNF714, ZNF738, ZSCAN29

Gene list: ZKSCAN2 human tf ARCHS4 coexpression
